Organism: Mus musculus
Source: Alliance of Genome Resources disease annotations
Evidence codes: IEA electronic annotation; TAS traceable author statement

Associated genes (17):
- Dzip1 (DAZ interacting protein 1): implicated via orthology, IEA based on dzip1 (Dre)
- Frem1 (Fras1 related extracellular matrix protein 1): implicated via orthology, IEA based on FREM1 (Hsa)
- Fzd5 (frizzled class receptor 5): implicated via orthology, IEA based on fzd5 (Dre)
- Lamb1 (laminin B1): implicated via orthology, IEA based on lamb1a (Dre)
- Mab21l2 (mab-21-like 2): implicated via orthology, IEA based on MAB21L2 (Hsa), mab21l2 (Dre)
- Nf2 (neurofibromin 2): implicated, TAS (Nf2<tm2Gth>) PMID:33075808
- Nhej1 (non-homologous end joining factor 1): implicated via orthology, IEA based on NHEJ1 (Hsa)
- Opr1: implicated, TAS (Opr1)
- opr2: implicated, TAS (opr2)
- Opr3: implicated, TAS (Opr3)
- Pax2 (paired box 2): implicated via orthology, IEA based on pax2a (Dre)
- Ptch1 (patched 1): implicated via orthology, IEA based on ptch2 (Dre)
- Ptch2 (patched 2): implicated via orthology, IEA based on ptch2 (Dre)
- Sall2 (spalt like transcription factor 2): implicated via orthology, IEA based on SALL2 (Hsa)
- Stra6 (stimulated by retinoic acid gene 6): implicated via orthology, IEA based on STRA6 (Hsa)
- Tmem67 (transmembrane protein 67): implicated via orthology, IEA based on TMEM67 (Hsa)
- Yap1 (yes-associated protein 1): implicated via orthology, IEA based on yap1 (Dre)

Further genes annotated to more specific terms (14):
Acta1, Acta2, Actb, Actbl2, Actc1, Actg1, Actg2, Cc2d2a, Grcc10, Igbp1, Pax6, Pigl, Rpgrip1l, Srd5a3

Disease: coloboma
An eye disease characterized by missing pieces of tissue in structures that form the eye, such as the iris, retina, choroid or optic disc.
Identifier: DOID:12270
Synonyms: agenesis of macula; COI; coloboma of eye; coloboma of iris, choroid, and retina; colobomas; congenital ocular coloboma
Parent terms: is a Eye Abnormalities
Child terms with annotated genes: Kahrizi syndrome (1); Baraitser-Winter syndrome (7); corpus callosum agenesis-intellectual disability-coloboma-micrognathia syndrome (1); renal coloboma syndrome (1); uveal coloboma-cleft lip and palate-intellectual disability (1); COACH syndrome (3); Temtamy syndrome (1); syndromic microphthalmia 14 (1); CHIME syndrome (1); coloboma of optic nerve (1)
